Disease: Neonatal acute respiratory distress syndrome due to SP-B deficiency
Species: Homo sapiens
Database: Orphanet rare diseases and associated genes
Description: A rare genetic interstitial lung disease characterized by progressive and life-threatening refractory respiratory distress caused by surfactant deficiency which is particularly prevalent in immature lungs. It is primarily observed in preterm infants but can also affect full-term neonates. In most cases, it is fatal within the first months of life. Lung biopsy reveals changes that are characteristic of pulmonary alveolar proteinosis including interstitial fibrosis and inflammation, as well as accumulation of lipid-rich, eosinophilic, proteinaceous, granular material consisting of desquamated type II pneumocytes and foamy macrophages within the alveolar air spaces.
Identifier: ORPHA:217563
Parent terms: is a Primary interstitial lung disease specific to childhood due to pulmonary surfactant protein anomalies

Associated genes (1):
- SFTPB (surfactant protein B): disease-causing germline mutation(s) (loss of function), PMID:23330012
